alpha-N-acetylneuraminyl-2,3-beta-galactosyl-1,3-N-acetyl-galactosaminide 6-alpha-sialyltransferase activity
Mus musculus, Gene Ontology annotations

Catalysis of the reaction: alpha-N-acetylneuraminyl-(2->3)-beta-D-galactosyl-(1->3)-N-acetyl-D-galactosaminyl-R + CMP-N-acetyl-beta-neuraminate = alpha-N-acetylneuraminyl-(2->3)-beta-D-galactosyl-(1->3)-[N-acetyl-alpha-neuraminyl-(2->6)]-N-acetyl-D-galactosaminyl-R + CMP.

Identifier: GO:0047290
Synonyms: (alpha-N-acetylneuraminyl-2,3-beta-galactosyl-1,3)-N-acetylgalactosaminide alpha-2,6-sialyltransferase activity
Parent terms: is a sialyltransferase activity
Aspect: molecular function
Evidence codes: IEA electronic annotation

Genes annotated directly: enables, IEA (4):
St6galnac5 St6galnac3 St6galnac4 St6galnac6
